GO term: DNA translocase activity
Species: Macaca mulatta
Database: Gene Ontology annotations
Description: Generation of movement along a single- or double-stranded DNA molecule, driven by ATP hydrolysis.
Identifier: GO:0015616
Parent terms: is a ATP-dependent activity, acting on DNA
Aspect: molecular function
Evidence codes: IBA biological aspect of ancestor; IEA electronic annotation

Genes annotated directly (5):
- RAD54L (RAD54 like): enables, IBA
- ERCC6L (ERCC excision repair 6 like, spindle assembly checkpoint helicase): enables, IBA; IEA
- HLTF (helicase like transcription factor): enables, IEA
- RAD54B (RAD54 homolog B): enables, IBA; IEA
- FBH1 (F-box DNA helicase 1): enables, IEA
